Disease: familial chronic myelocytic leukemia-like syndrome
Species: Homo sapiens
Database: Alliance of Genome Resources disease annotations
Description: A chronic myeloid leukemia characterized by chronic myelocytic leukemia in early infancy and absence of the BCR/ABL fusion gene (Philadelphia chromosome).
Identifier: DOID:0060761
Synonyms: Cml-Like Syndrome, Familial
Parent terms: is a chronic myeloid leukemia; is a Hereditary Neoplastic Syndromes
Evidence codes: IEA electronic annotation

Associated genes (1):
- IRF8 (interferon regulatory factor 8): implicated via orthology, IEA based on Irf8 (Mmu)
